# L-glutamate uniporter activity

Organism: Rattus norvegicus
Source: Gene Ontology annotations
Aspect: molecular function
Evidence codes: IDA direct assay; IEA electronic annotation; ISO sequence orthology; ISS sequence or structural similarity

Catalysis of the active transport of a L-glutamate across a membrane by a mechanism involving conformational change, where energy for active transport is derived from membrane potential if the solute is charged.

Genes annotated directly (3):
- Slc17a6 (solute carrier family 17 member 6): enables, IDA PMID:11502256; IDA PMID:11698619; IDA PMID:17046815; IDA PMID:27133463; 4 more
- Slc17a7 (solute carrier family 17 member 7): enables, IDA PMID:10938000; IDA PMID:18080752; IDA PMID:29642010; IEA; 1 more
- Slc17a8 (solute carrier family 17 member 8): enables, IDA PMID:12097496; IDA PMID:12388773; IDA PMID:27133463; ISS; 2 more

Identifier: GO:0140788
Parent terms: is a L-glutamate transmembrane transporter activity; is a membrane potential driven uniporter activity
